Organism: Homo sapiens
Source: Harmonizome dataset GeneRIF Biological Term Annotations
Set type: biological term
Association: gene-biological term associations from literature-supported statements describing functions of genes
Measurement: association by literature curation

Genes (536):
A2M, AAMP, ABL1, ACAP1, ADA, ADAM10, ADAR, ADGRE5, ADIPOQ, ADORA3, AICDA, AIM2, AKAP13, ANKRD17, ANXA1, AP1S3, APCS, APEX1, APOB, APOBEC3A, APOBEC3C, APOBEC3F, APOBEC3G, APOE, APOH,
AR, AREG, ARNT, ATM, AXL, BCL3, BDKRB2, BECN1, BIRC5, BPI, BPIFA1, BPIFA2, BPIFB1, BST1, BST2, BTK, BTLA, C1QBP, C1R, C3, C4A, CALCOCO2, CALR, CAMP, CARD8,
CARD9, CASP1, CASP12, CASP4, CASP8, CAV1, CC2D1A, CCL1, CCL2, CCL20, CCL3, CCL3L1, CCR5, CCR8, CD14, CD163, CD19, CD1D, CD2, CD200, CD209, CD22, CD27, CD274, CD276,
CD300LB, CD36, CD38, CD4, CD40, CD46, CD47, CD55, CD5L, CD70, CD81, CD8A, CD93, CDKN1A, CEACAM3, CEACAM6, CEBPB, CFH, CFHR1, CFTR, CGAS, CHIT1, CHRFAM7A, CHRNA7, CHUK,
CISH, CLEC4E, CLEC4M, CLEC6A, CLEC7A, CLEC9A, CLU, CNOT7, CPA3, CR1, CREB1, CRISP3, CRNN, CRP, CSF2, CSF2RA, CTAG1B, CTLA4, CTSC, CTSD, CXCL10, CXCL12, CXCL16, CXCL6, CXCL8,
CXCL9, CXCR1, CXCR3, CXCR4, CXCR5, CYBB, CYLD, CYP27B1, DAXX, DCD, DDX39B, DDX3X, DEFA1, DEFA3, DEFA5, DEFB1, DEFB103A, DEFB103B, DEFB118, DEFB124, DEFB4A, DHX58, DICER1, DMBT1, DOCK2,
DUSP1, E2F1, EGFR, EIF2AK2, ENTPD1, EP300, EPPIN, ERBB2, ERN1, EXOC2, F10, F2, F2RL1, FAF1, FASLG, FCAR, FCGR1A, FCGR1BP, FCGR2B, FCGR3B, FCN1, FCN2, FKBP5, FLG, FOXA3,
FOXO3, FPR2, FSTL1, FZD5, GATA3, GATA6, GJA1, GNLY, GPR33, GRN, GZMH, GZMK, GZMM, H2BC26, H4C16, HAMP, HAVCR2, HDAC1, HERC5, HIF1A, HLA-A, HLA-B, HLA-G, HMGB1, HMGN1,
HMGN2, HMOX1, HNRNPD, HRG, HSP90B1, HSPA4, ICAM1, IFI16, IFIH1, IFIT2, IFIT3, IFIT5, IFN1@, IFNA1, IFNB1, IFNG, IFNGR1, IFNL1, IFNL2, IFNL3, IFT54, IGF1, IGF1R, IKBKE, IKBKG,
IL10, IL12A, IL12B, IL13, IL15, IL16, IL17A, IL17C, IL17RE, IL18, IL18RAP, IL1A, IL1B, IL1RN, IL2, IL21, IL22, IL23A, IL25, IL32, IL33, IL33R, IL36G, IL37, IL4,
IL6, ILF3, IRAK2, IRAK3, IRF3, IRF5, IRF7, ISG15, ITCH, ITGA3, ITGAM, ITGAX, ITGB2, ITK, KLK3, KLK5, KLK7, KLRB1, KLRC1, KLRK1, KNG1, KRT16, LACRT, LBP, LCN2,
LGALS1, LGALS3, LGALS9, LILRA2, LILRB1, LILRB3, LMNA, LMTK3, LRRC19, LRRK2, LTA, LTBR, LTF, LY96, LYG2, LYZ, MAML1, MAP3K5, MAP3K7, MAP3K8, MAPK8, MAVS, MBL2, MERTK, MET,
MICA, MIF, MIR122, MIR130A, MIR132, MIR145, MIR146A, MIR155, MIR200B, MIR200C, MIR21, MIR26A1, MIR29C, MIR34A, MIR762, MIR9-1, MIR98, MIRLET7B, MMP7, MMP9, MOK, MPO, MR1, MRC1, MSH2,
MSMB, MSN, MSR1, MTOR, MUC1, MVP, MX1, MYC, MYD88, NAIP, NAMPT, NCAM1, NCF4, NCR1, NCR2, NDUFA13, NEAT1, NEDD4, NFAT5, NFKB1, NLRC4, NLRC5, NLRP1, NLRP10, NLRP12,
NLRP2, NLRP3, NLRX1, NOD1, NOD2, NOS2, NPC2, NPPA, NR1H2, NR1H3, NR1H4, NRP1, NRROS, OAS1, OGG1, OTUD5, P2RX7, PCBP2, PDCD1, PDLIM2, PGLYRP1, PGLYRP2, PI3, PIGR, PLA2G2A,
PLA2G4A, PLA2G5, PLAU, PLD2, PLG, PLPP6, PMAIP1, PML, POMC, PON2, PPARA, PPP3R1, PRMT6, PROCR, PROK2, PRTN3, PSG1, PTGDR2, PTGES, PTX3, PYCARD, RAC1, RAC2, RAD50, RALB,
RAVER1, RB1, RBP3, RELA, RELB, RHOA, RHOH, RIGI, RIPK1, RIPK2, RNASE7, RNF135, RNF216, RORC, RPS6KA5, S100A12, S100A7, S100A8, S100A9, SAA1, SAA@, SAG, SAMD9, SAMHD1, SARM1,
SCGB1A1, SECTM1, SELENOS, SENP2, SERPINA1, SERPINA5, SERPINB1, SF3A1, SFPQ, SFTPA1, SFTPD, SIGIRR, SIRPA, SLC16A4, SLC29A1, SLC29A2, SLC3A2, SLPI, SOCS1, SOCS3, SOD2, SP1, SPARC, SPI1, SQSTM1,
STAT1, STAT3, STAT4, STAT5A, STAT5B, STING1, SYK, TAF5, TAS2R38, TBK1, TBX21, TCF4, THBS1, TICAM1, TIPE2, TIRAP, TKFC, TLR1, TLR10, TLR2, TLR3, TLR4, TLR5, TLR6, TLR7,
TLR9, TMEM212, TNC, TNF, TNFAIP3, TNFRSF10A, TNFRSF10B, TNFRSF11A, TNFRSF14, TNFRSF9, TNFSF10, TNFSF13, TNFSF13B, TNFSF4, TNK2, TOM1, TOMM70, TOP2A, TP53, TRAF3, TRAF4, TRAF5, TRAF6, TREM1, TREM2,
TREML2, TRIM16, TRIM21, TRIM23, TRIM25, TRIM5, TRIM56, TRIM59, TRIM7, TSC2, TSLP, TTR, TXN, TYK2, TYROBP, UCN2, UNC93B1, UQCC3, USP4, USP7, UXT, VDR, VTCN1, WAS, WASF2,
WFDC2, WNT5A, XDH, XIAP, YWHAE, ZBP1, ZBTB16, ZC3H12A, ZDHHC13, ZDHHC17, ZNF175

Gene list: innate
